# MBD4 (methyl-CpG binding domain 4, DNA glycosylase)

Organism: Homo sapiens
Source: ChEA3 tissue library, lymphatic
Content: genes co-expressed with the factor in samples of this tissue

Co-expressed genes (300):
BCAS4, BCL11A, CD40, PXK, SYT17, HDIP1, RPL32P1, LY86, VPREB3, TSLIG1, BFSP2, P2RX5-TAX1BP3, HLA-DPB1, COPS7B, HLA-DOB, CMB9-22P13.1, SNRPD1, HLA-DMB, HYPK, BNIP3P37, NLRP4, CD180, EAF2, FSAF1, AC012454.4,
RP11-503N18.5, IRF8, LRRC37A7P, RIPPLY3, CARM1LP, AL354828.1, ZNF90, RPL21P135, HVCN1, RAD9A, CACNG2, HMGB1P39, QRSL1, HLA-DMA, RPL39L, RBM22P2, NCF1C, H3-5, TNFRSF17, RP11-163E9.1, RPS15AP25, RPLP1P11, RP11-344H11.5, RP3-476K8.4, NPM1P8,
SEPTIN7P7, RP1-182O16.1, RP11-566K19.12, HSP90AB6P, CFAP107, RAP1AP, IGHVII-30-43, HLA-DRA, PTMAP2, CLECL1, FSCN3, HNRNPKP3, CTC-260F20.3, RP3-340H11.2, RP11-1099M24.7, C17orf75, AC073065.3, RPS23P7, RP11-543E8.2, DDTL, ZNF706, C2orf80, RP3-510O8.3, DNAJC17, RPL10P1,
RP11-820K3.2, ATPAF2, TERB1, NACA4P, RPL21P75, HMGB1P12, RP11-208P4.1, RP13-93L13.2, UTP6, LDHBP1, PIN4P1, LIN28A, CFAP97D1, CTC-661I16.2, FRG1GP, RP11-43P5.1, ATG10, RP11-691N7.6, RP4-570O12.2, RP9, NGLY1, AIM2, RHBG, RP11-666O2.5, NPM1P43,
HMGB3P11, RBMX2P3, PABPC3, AP000619.6, PUS10, RP3-417G15.1, AC019109.1, GOLGA6L1, RP5-837J1.1, MPLKIP, DDX50P1, RP11-310N16.1, HLA-DQB1, SS18L2, MGC2752, UBE2D2, LSM6, RPS4XP20, B3GNT6, RP5-836E8.1, RP11-809N15.3, CYB561A3, BEND2, RP1-102G20.2, C12orf43,
FRG2, RP4-775C13.1, RP11-864N7.2, RP11-339B9.1, IFT57, BCL7A, UBXN11, CTC-559E9.2, RP11-123M21.2, FANCD2, CTC-479C5.12, RP11-444B24.2, NUCKS1P1, PPIL3, DSE, RP11-473P24.2, WBP11P1, RP11-209M4.1, AC092569.2, RP11-265D20.1, AC016712.1, DEGS2, CTC-539A10.7, RPS8P6, ACTBL2,
RP11-382D8.5, AC092638.2, CHCHD3P1, RPSAP28, TCEA1P3, RAD51C, RHOH, HMGB1P21, PMCHL1, MED12L, RUBCNL, BSND, MTFMT, CD79B, SFT2D1, XXBAC-BCX105G6.12, RP11-343B5.1, RP11-359H3.1, RP11-270M14.1, ARL11, RPS23P6, DOC2A, WDR17, IAPP, LSM5,
RPS2P45, RPS6P20, RP11-451M19.2, DNAJC7, HMGB3P31, SAG, NSRP1, TRIM60, RP11-542E6.3, RP3-406A7.3, RP11-512F24.1, ORC6, RP1-34L19.1, IQCB1, H2AC25, UBBP3, NPAP1P3, RP3-339A18.3, RPS7P15, RP11-229A12.2, RP11-722G7.1, HLA-DPA1, RP11-389O22.4, MILR1, MTATP6P14,
CTD-2550O8.5, POU5F1B, EBF1, FCRLA, BORCS8-MEF2B, MIR9-1HG, HNRNPA1P46, ZNG1B, CHEK2, POU2F2, MTND2P12, CD79A, NIFKP6, MITD1, PCDHGA6, COX5BP1, POLR3K, RP11-486A14.1, RP11-346I3.2, CTD-2186M15.1, IDO2, SKA1, ZNF826P, UBE2Q2P10, SNRPF,
RP1-146I3.1, RPA3, AP000568.2, YBEY, TMEM52B, RPL15, IL40, GCSAM, PLA2G2C, MOG, HSPD1P1, YWHAQP7, AC016712.2, UBE2D3P1, NCF1, RGS13, RPS19, PAAF1, ZPBP, RP11-52I18.1, EVI2B, RP1-144F13.4, OR13I1P, FRRS1L, MRPS17P1,
S1PR2, TMEM130, PTRHD1, ENSAP1, RP11-153I24.5, HAP1, C2orf81, PDCD10, TMEM60, U2AF1L4, RP11-77H9.1, CDV3P1, RP11-329A14.2, WDR83, DIRAS2, TLR10, FAM133DP, RP11-570G20.1, CKS1BP5, AC110926.4, C8orf44, BRD7P5, HSPD1P8, PCMTD1P2, C8orf89,
SERBP1P3, RPL34, PLEKHF2, MRPL52, MKRN9P, BASP1, RP11-430C1.2, RAB30, CHCHD7, RPL36A-HNRNPH2, RP11-358L22.2, CHST5, SPATA31C1, BLOC1S2, EXOG, AGPS-DT, SPINK9, GS1-393G12.13, RP11-159K7.1, SPIB, LAPTM5, PSMD10P2, PRPSAP2, CIBAR1P2, UQCRHL
